Organism: Mus musculus
Source: Enrichr library Allen Brain Atlas
Set type: genes expressed above or below the brain average in a brain structure
Resource: http://www.brain-map.org/

Up-regulated or higher (301):
REG1B, Gucy2f, Runx2, Tmprss7, Vgll2, Ca7, Aktip, Rbak, Ap4e1, Spaca4, Rhbdd3, Tesmin, KIAA1614, Pear1, Gmppb, Spem1, Wdr44, Hsdl1, Gjd3, Ctnnal1, Hibch, Dmp1, Upp2, Adora3, Rab9b,
Trabd, Ubd, Crygn, Pfkfb2, Myom2, Pex7, Itgb1bp2, Lrrc1, Ninj1, Fbxo36, ZNF274, Etfrf1, Spdef, Nek4, Adam30, Ddx19b, Hars1, Atp1a4, Pcolce2, Amigo3, C19ORF45, Ghrl, Zfp689, Igsf10, Esrrg,
Clcn6, Fstl1, Pcdhgb5, Sanbr, Gna14, Mms22l, Anxa9, Tmem71, Gsc, Lrig3, Tmem167, Ak8, Jmy, Nsd2, Coq10a, Ano10, Pdcd2, Trim14, Lyzl6, Spire2, Maoa, C5ORF22, Rps20, Kctd10, Ptger2,
Smc2, Gpr68, Polg2, Muc5b, Klk10, Irx3, Ftmt, Marveld3, Btbd2, Mob1b, C5ORF63, Fen1, Nog, Mtap, Hpn, Thoc1, Trappc1, Rhobtb1, Mrm1, Sat1, Rilp, Cxxc4, Magea10, Ube2u, Xaf1,
Ankrd16, Slc10a4, Slc6a4, Ppl, Pthlh, Sftpc, Wwox, Usp37, Prkaa1, Calcb, Sesn2, Zcchc4, Tpra1, Samd4, Serpina7, Ddt, Atp9a, Slc19a2, Lhx4, Vsx1, Ccdc18, Plau, ZNF454, Hmgxb4, Il18r1,
Zdhhc1, Cyth4, Myadml2, Scgb3a1, Pgm3, Lgals1, Surf2, Nsun3, Socs4, Pkib, Dnai1, Parp12, Wnt7a, Apoh, L3mbtl4, Shcbp1, Tmem86b, Cited1, Kif27, Nxph4, Cblc, Esrp2, Atp8b1, Usp6nl, Rpgrip1l,
Slc25a15, Tecta, Ldlrad3, Dscc1, Cdk1, Ppp3r2, Dok3, Abhd16b, Rnaseh2a, Cthrc1, Prmt7, C9ORF89, Hccs, Srpra, Rwdd2a, Pth, Itga9, Myh7, B3gnt7, Zmym1, Esyt1, Glp2r, Il10ra, Bpifb2, Gbp2,
CXORF21, Chchd7, Ankrd9, UGT1A4, Ggh, Zbtb8os, Rorc, Or51i1, Septin14, Itga3, Neurod4, St8sia6, Lbh, Cmc1, Abcc10, Acmsd, Spr, Eaf1, Pard3b, Mab21l1, LOC101928991, Nhlrc3, Zmat1, Slc6a2, Gja5,
Hsf4, Nup210l, TPD52L3, Nlrp9b, Nipbl, ZNF449, Prap1, Zbtb12, Gdap2, Tsen2, Golim4, Unc45b, Lyg2, ACSM2A, Lypd5, Pom121l2, Fez2, Ncf1, Baz2b, Ttk, Mnat1, Phox2b, Isl2, Tchp, Ranbp6,
Scamp1, S100a1, C9orf72, Nop10, Grin2d, Saxo6, Dnm2, Edn1, C17ORF85, Pdcl3, Cep290, Marchf1, Ipo8, Arl9, Poc1b, Fitm2, Plpp4, Or4k2, Plk4, Hjv, Prr5l, Slmap, Slc10a5, Top1mt, Orc5,
Nectin4, Exph5, CCT8L2, Alkbh6, Cpm, Farsa, Adap2, Pfdn4, Tspo2, Trim36, Spp1, Pcdhb3, Apeh, Asb17, Gal3st1, Gdf2, Ppp1r3g, Oprm1, Ggps1, C6ORF120, Comtd1, Sap30l, Kank4, Prox2, Mrpl10,
Tsc1, Pdgfd, Or2ag1, Drd5, Rps18, Abca1, Neurog2, Otop2, C5ORF28, Cdx4, C3ORF17, Best1, Cables2, Fgd4, Pkhd1, Tmem52, KRTAP13-2, Lpcat2, Phtf1, Adamts2, Gip, Mrap2, Ifna4, Nipal1, Cst6,
Wdr59

Down-regulated or lower (300):
A1cf, Aadac, Abcb4, Abl2, Acvr1c, Adamts15, Adcy6, Adgrf1, Alpi, Apex2, Arpc2, Arsk, Asf1a, Asnsd1, Aspm, Atg9b, Atoh8, Rad54l, Axl, Bach2, Bcl3, Bend3, Birc3, Bmp4, C10ORF62,
C12ORF56, C1qb, C2ORF44, C2ORF81, C3ORF52, C6ORF141, C9ORF131, Cabp2, Cadm2, Casp8ap2, Ccdc134, Ccdc180, Ccnb2, Ccnd1, Cct6b, Cd46, Cd80, Cfap251, Clec4g, Clrn3, Cmklr2, Cnga4, Cntln, Cntnap3, Col8a1,
COMMD3-BMI1, Coq8b, Cpa5, Crabp2, Crhr2, Crip1, Ctss, Ctxn2, Cwc15, Cxcl10, Cxcr4, Cyp17a1, CYP3A5, Cysltr2, Cyth2, Cyyr1, Dapk2, Dapp1, Dcx, DEFB116, Dennd10, Dock7, Dph3, Dpy19l2, Dpyd,
Drc11, Eef1b2, Efhd1, Ehd2, Eif2s1, Eif5a, Emp3, Engase, Enpp3, Ercc8, Erp27, Fam161a, Fam76a, Fam81b, Fancb, Fars2, Fastkd5, Fbxl7, Fbxw4, Fermt2, Fgf3, Fjx1, Fmnl3, Fosl1, Foxg1,
Foxl1, Fscn3, Fzd2, Galnt4, Gata3, Gemin5, Gfpt2, Gfra3, Gjb3, Gngt1, Gp6, Gpc4, Gpr179, Gpr4, Gpr55, Gpx7, Gpx8, Grhl2, Gstm1, Gtf2a1, Gtf2a2, Gtf2h1, Hdac10, Hemgn, Hnf4g,
Hrh4, Hspa13, Il12rb1, Il13ra1, Il34, Il4, Il7r, Islr2, Itga1, Itih1, Jam2, Kcnh3, Kcnh6, Kcnk7, Kif15, Kif18a, Krt17, Krt81, Lama4, Limk1, Lingo2, Lmo1, LOC101929327, Lrrc30, Ltf,
Lum, Lypd6, Mageb5, Maml3, Mef2c, Meig1, Morn1, Mrpl50, Mrps31, Ms4a13, Msr1, Musk, Myl12b, Nccrp1, Nck2, Ndc80, Nek8, Neurl4, Nfkb2, Nlrc4, Npff, Npy2r, Nt5dc3, Nudt6, Nupr1,
Omp, Or10q1, Or10s1, Or10w1, OR2T8, OR4C45, Or4m1, Or51d1, Or56a3, Or6n1, OR7C1, Otulinl, Pbk, Pcdh9, Pcdhga2, Pcsk4, Peli1, Pkd1l1, Pkd1l2, Pkp4, Plaur, Plcb3, Plek, Plekhm3, Plxnc1,
Pnrc2, Pou5f1, Pprc1, Prelid2, Prox1, Prph2, Prr9, Ptgs2, Ptprt, Pudp, Pus3, Qprt, Ramp1, Ramp2, Rbbp9, Rbm4b, Rc3h1, Rfx3, Rhbdf1, Ripk3, Ripply2, Rnf121, Rnf186, Rnf2, Rpl30,
Rpp21, Rras2, Rtn4rl1, Scgb3a2, Scn7a, Sebox, Sectm1b, Sema4d, Serp1, Setbp1, Sh3yl1, Shmt1, Slc10a1, Slc1a5, Slc25a32, Slc37a2, Slc6a3, SLCO1B3, SLCO6A1, Slfnl1, Slpi, Snapc2, Spaca1, Spef1, Svbp,
T, Taar5, Tagln2, Tapbpl, Tbc1d21, Tceal7, Tcfl5, Tdg, Tent5b, Tex28, Tfap2d, Tgfb1i1, Thsd4, Ticam1, Tlr9, Tmem119, Tmem179b, Tmem183a, Tmem196, Tmem237, Tmem38a, Tmem54, Tnfsf13, Tnfsf18, Toe1,
Tpo, Trip13, Ttll10, Ttll4, Twist2, Txn2, Tyrp1, Ucp1, Ung, Upf3b, Usp12, Vip, Vkorc1, Vwa3a, Wbp2nl, Wdr74, Wdr86, Wfdc5, Xbp1, Ybx1, Zbtb2, Zc3h10, Zdhhc12, Zfp341, Zw10

Gene list: mantle zone of r1Tr
